# descending aorta development

Organism: Sus scrofa
Source: Gene Ontology annotations
Aspect: biological process
Evidence codes: IEA electronic annotation

The progression of the descending aorta over time, from its initial formation to the mature structure. The descending aorta is the portion of the aorta in a two-pass circulatory system from the arch of aorta to the point where it divides into the common iliac arteries. In a two-pass circulatory system blood passes twice through the heart to supply the body once.

Genes annotated directly (1):
- CHRD (chordin): involved in, IEA

Identifier: GO:0035906
Parent terms: is a animal gross anatomical part developmental process; part of aorta development
